Elevated expression in Proximal tubules (cell type (protein)) (part 2 of 2)
Homo sapiens, Human Protein Atlas

Genes, continued:
- RETSAT (retinol saturase): (group enriched, 13807023.8 Intensity)
- ACSS3: (group enriched, 110132870.8 Intensity)
- SLC17A3: (group enriched, 28349860.9 Intensity)
- FTCD: (cell type enhanced, 364717425.8 Intensity)
- TLR3: (cell type enhanced, 23387639.4 Intensity)
- AGXT2 (alanine--glyoxylate aminotransferase 2): (group enriched, 391877684.5 Intensity)
- FHIP2B: (cell type enhanced, 499948.8 Intensity)
- CRHBP: (group enriched, 567583.6 Intensity)
- SLC67A2: (group enriched, 131386.0 Intensity)
- APOA4: (cell type enhanced, 444810395.9 Intensity)
- MME: (group enriched, 604723299.0 Intensity)
- HNMT: (cell type enhanced, 29032893.1 Intensity)
- PLCH1 (phospholipase C eta 1): (cell type enhanced, 2475347.3 Intensity)
- RTKN: (cell type enhanced, 13576178.3 Intensity)
- LDHD: (cell type enhanced, 102456121.8 Intensity)
- ACADM: (cell type enhanced, 586759865.9 Intensity)
- EPHX2: (cell type enhanced, 242461976.0 Intensity)
- CFHR1: (cell type enriched, 5594.5 Intensity)
- TRMT2B: (group enriched, 583714.6 Intensity)
- WDR72: (group enriched, 8414604.3 Intensity)
- ANKS6: (cell type enhanced, 1697718.3 Intensity)
- CTSL: (group enriched, 632463.8 Intensity)
- FAM20C (FAM20C golgi associated secretory pathway kinase): (group enriched, 287755.4 Intensity)
- FGGY: (cell type enhanced, 17541735.6 Intensity)
- SMIM1: (group enriched, 2171449.2 Intensity)
- PRODH2: (group enriched, 235049649.2 Intensity)
- UGT2A2: (cell type enriched, 1102307.1 Intensity)
- ABCC3: (group enriched, 858873.8 Intensity)
- NEU1: (cell type enhanced, 4015138.7 Intensity)
- SLC16A9: (group enriched, 263313.3 Intensity)
- PRR5: (cell type enhanced, 2184991.3 Intensity)
- MISP3 (MISP family member 3): (group enriched, 6718405.0 Intensity)
- PGK2: (cell type enhanced, 1528291.3 Intensity)
- AHCY: (cell type enhanced, 541617132.3 Intensity)
- KCNH8: (cell type enriched, 21979.4 Intensity)
- MRPS18C: (group enriched, 436122.0 Intensity)
- TNK1: (group enriched, 24592.4 Intensity)
- SLC19A3: (group enriched, 59136.2 Intensity)
- PTH1R: (group enriched, 10935611.1 Intensity)
- AK4: (cell type enhanced, 763069636.7 Intensity)
- MYO7A: (cell type enhanced, 9244381.2 Intensity)
- KCNJ15: (group enriched, 5417175.8 Intensity)
- SLC22A6: (cell type enriched, 17344083.2 Intensity)
- TPMT: (cell type enhanced, 31459809.6 Intensity)
- SLC34A1: (cell type enriched, 1622430.9 Intensity)
- ZNF823: (group enriched, 920572.2 Intensity)
- DHTKD1: (cell type enhanced, 49038971.9 Intensity)
- GLTPD2: (group enriched, 4358362.6 Intensity)
- IDNK: (cell type enriched, 3573640.7 Intensity)
- MAOB: (cell type enhanced, 252641886.6 Intensity)
- HDAC6: (group enriched, 54614998.0 Intensity)
- TSPAN33: (cell type enriched, 882479.4 Intensity)
- SOWAHC: (group enriched, 518616.6 Intensity)
- PIGB: (group enriched, 70956.4 Intensity)
- PBLD: (group enriched, 566984701.3 Intensity)
- MRPS33: (cell type enhanced, 601616.4 Intensity)
- SLC5A10: (cell type enriched, 21653530.2 Intensity)
- TBC1D13: (cell type enhanced, 17265637.9 Intensity)
- ACAT1: (cell type enhanced, 1887354087.6 Intensity)
- FASTKD3: (group enriched, 143455.4 Intensity)
- PDZD11: (cell type enhanced, 3627826.7 Intensity)
- HEPACAM2: (cell type enhanced, 486120.0 Intensity)
- ACP6 (acid phosphatase 6, lysophosphatidic): (group enriched, 1523640.0 Intensity)
- OGDHL: (cell type enhanced, 87489643.3 Intensity)
- SLC22A13: (cell type enriched, 15510927.7 Intensity)
- HIGD2A: (group enriched, 51353.9 Intensity)
- STOML3: (cell type enhanced, 2426210.2 Intensity)
- NUDT6: (cell type enhanced, 14584092.9 Intensity)
- STX3: (cell type enhanced, 51625102.8 Intensity)
- HABP2: (cell type enhanced, 5059495.1 Intensity)
- HRAS (HRas proto-oncogene, GTPase): (cell type enhanced, 5605666.1 Intensity)
- ECHDC3: (cell type enhanced, 292152877.6 Intensity)
- ENPEP: (group enriched, 155002158.7 Intensity)
- GGCX: (group enriched, 2924452.2 Intensity)
- CTSA: (cell type enhanced, 20209318.6 Intensity)
- CTSB: (cell type enhanced, 14530706.0 Intensity)
- PECR (peroxisomal trans-2-enoyl-CoA reductase): (group enriched, 63550292.4 Intensity)
- KHK (ketohexokinase): (group enriched, 390834784.1 Intensity)
- TRIM15: (cell type enriched, 2495735.9 Intensity)
- ZNF426: (cell type enriched, 19827.0 Intensity)
- GM2A: (cell type enhanced, 19133324.7 Intensity)
- ENPP3: (group enriched, 4113722.1 Intensity)
- MSRA (methionine sulfoxide reductase A): (group enriched, 18517381.8 Intensity)
- ALDOB (aldolase, fructose-bisphosphate B): (group enriched, 1804769425.3 Intensity)
- CBR4: (cell type enhanced, 41316622.5 Intensity)
- GLUD2: (cell type enhanced, 8689141.9 Intensity)
- ATP6V1F: (cell type enhanced, 31687969.0 Intensity)
- ALDH8A1: (group enriched, 105618691.7 Intensity)
- SLC22A5: (group enriched, 13595624.9 Intensity)
- RAD1: (group enriched, 78391.4 Intensity)
- EGLN2: (cell type enriched, 39282.0 Intensity)
- FGFR4: (group enriched, 14760.1 Intensity)
- RASSF4: (group enriched, 63630.7 Intensity)
- RAB3IL1: (cell type enhanced, 7001949.9 Intensity)
- FLVCR2: (cell type enriched, 1806842.6 Intensity)
- CAPZA3: (cell type enriched, 8268.3 Intensity)
- PAOX: (cell type enriched, 73164.1 Intensity)
- TMEM150A: (cell type enriched, 196785.2 Intensity)
- HOGA1: (cell type enhanced, 203368414.4 Intensity)
- GBP7 (guanylate binding protein 7): (cell type enriched, 28227.4 Intensity)
- SLC5A2: (group enriched, 47286504.3 Intensity)
- BKGD: (group enriched, 492225278.2 Intensity)
- SLC22A24: (cell type enriched, 493213.0 Intensity)
- SLC25A21: (cell type enhanced, 737047.4 Intensity)
- SIGIRR: (cell type enhanced, 4067314.8 Intensity)
- QPRT: (group enriched, 152667661.1 Intensity)
- USP45: (group enriched, 2994.5 Intensity)
- NIPSNAP1 (nipsnap homolog 1): (cell type enhanced, 131634330.5 Intensity)
- ENOSF1: (group enriched, 21053179.3 Intensity)
- SELENOO: (cell type enhanced, 26750961.9 Intensity)
- GK: (group enriched, 123285158.9 Intensity)
- IYD: (cell type enhanced, 15236681.5 Intensity)
- CLCN5: (group enriched, 1970870.6 Intensity)
- BPHL: (cell type enriched, 237629094.7 Intensity)
- RAB40B: (cell type enhanced, 321727.7 Intensity)
- ACY3: (group enriched, 43285925.7 Intensity)
- PLEKHA5: (cell type enhanced, 37570963.4 Intensity)
- ACY1: (cell type enhanced, 1599572619.7 Intensity)
- ACP5: (group enriched, 2575128.8 Intensity)
- ALDH1L1: (group enriched, 454836041.1 Intensity)
- CLRN3: (group enriched, 3029866.4 Intensity)
- FBP1 (fructose-bisphosphatase 1): (group enriched, 429675555.7 Intensity)
- HNF1B: (group enriched, 820664.2 Intensity)
- SLC22A11: (group enriched, 2549244.0 Intensity)
- BCO1: (group enriched, 136557.5 Intensity)
- FIGNL2: (cell type enriched, 3350.4 Intensity)
- IL17RD: (group enriched, 5550.0 Intensity)
- SLC39A1: (group enriched, 201295.6 Intensity)
- SLC6A13: (group enriched, 2786042.1 Intensity)
- TST: (group enriched, 837364904.1 Intensity)
- PCCB: (cell type enhanced, 302491111.4 Intensity)
- D2HGDH: (cell type enriched, 62286791.1 Intensity)
- BTD: (cell type enhanced, 11158841.2 Intensity)
- GTPBP6 (GTP binding protein 6): (cell type enhanced, 5373556.1 Intensity)
- ASS1: (group enriched, 2053049434.2 Intensity)
- CYP4A22: (group enriched, 148207.4 Intensity)
- TMEM128: (cell type enhanced, 1106133.0 Intensity)
- UBXN8: (cell type enhanced, 65007.5 Intensity)
- AMER1: (cell type enriched, 72804.5 Intensity)
- DAB2: (group enriched, 213858868.3 Intensity)
- ANPEP: (group enriched, 1408990934.6 Intensity)
- AKR7A2: (cell type enhanced, 213934997.6 Intensity)
- SLC7A9: (group enriched, 4041479.1 Intensity)
- PRAP1: (group enriched, 125032.2 Intensity)
- NLRP6: (cell type enriched, 64521.0 Intensity)
- BICDL1: (group enriched, 11618.6 Intensity)
- SHMT1: (group enriched, 716123317.4 Intensity)
- SORD: (cell type enhanced, 162441378.5 Intensity)
- ENTPD8: (cell type enriched, 351324.6 Intensity)
- AKR7A3: (group enriched, 355629407.7 Intensity)
- SLC47A1: (group enriched, 7174055.8 Intensity)
- LRRC19: (group enriched, 207911.8 Intensity)
- SUOX: (cell type enhanced, 44688946.5 Intensity)
- DMGDH: (cell type enhanced, 702180462.6 Intensity)
- UGT1A6: (group enriched, 177183749.5 Intensity)
- HECW1: (group enriched, 3976070.2 Intensity)
- PPP1R11: (group enriched, 26533.1 Intensity)
- RAC1: (group enriched, 413646.2 Intensity)
- ERICH4: (cell type enriched, 174803.4 Intensity)
- BOLA3: (group enriched, 456673.2 Intensity)
- STXBP2: (cell type enhanced, 31041057.7 Intensity)
- SCRN2: (group enriched, 61653851.0 Intensity)
- LACTB2: (cell type enhanced, 33281163.7 Intensity)
- TRAPPC6A: (group enriched, 475194.3 Intensity)
- GSTK1: (cell type enhanced, 235457414.7 Intensity)
- FUOM: (cell type enhanced, 2729196.6 Intensity)
- SLC22A7: (group enriched, 3004917.9 Intensity)
- SLC39A4: (group enriched, 16927.6 Intensity)
- GK2 (glycerol kinase 2): (group enriched, 4648008.5 Intensity)
- B4GALT4: (group enriched, 613893.0 Intensity)
- CYP27B1: (cell type enriched, 1901240.8 Intensity)
- LRATD2: (group enriched, 6501873.5 Intensity)
- CRYBB3: (group enriched, 384673.4 Intensity)
- GAL3ST1: (group enriched, 5152955.9 Intensity)
- PNPO: (cell type enhanced, 60419442.5 Intensity)
- UGT1A9: (cell type enhanced, 184190561.3 Intensity)
- CES3: (group enriched, 4954045.2 Intensity)
- CCDC172: (cell type enriched, 1002946.5 Intensity)
- RDH12: (group enriched, 31090765.6 Intensity)
- ACOX1: (group enriched, 90536298.7 Intensity)
- KLHL1 (kelch like family member 1): (cell type enhanced, 94276.0 Intensity)
- CDK15: (cell type enriched, 124869.4 Intensity)
- CGNL1: (cell type enhanced, 73500032.2 Intensity)
- FAM13A: (cell type enhanced, 4747449.5 Intensity)
- SUN5 (Sad1 and UNC84 domain containing 5): (cell type enriched, 23682.3 Intensity)
- RBP5: (group enriched, 128389114.5 Intensity)
- PEX10: (cell type enhanced, 215224.1 Intensity)
- BNIP3L: (cell type enhanced, 505604.9 Intensity)
- TUBAL3: (group enriched, 25618963.1 Intensity)
- ECHDC1: (cell type enhanced, 112042328.1 Intensity)
- LRP5: (cell type enhanced, 1217024.9 Intensity)
- CLPB: (cell type enhanced, 24568804.7 Intensity)
- SLC3A1: (group enriched, 119482056.7 Intensity)
- CDHR5: (cell type enriched, 17474064.4 Intensity)
- POU2F2: (cell type enriched, 3639063.4 Intensity)
- GIPC2: (cell type enhanced, 42528652.7 Intensity)
- DNAJC12: (cell type enhanced, 1317381.0 Intensity)
- COQ4: (cell type enhanced, 716931.8 Intensity)
- SLC25A13 (solute carrier family 25 member 13): (cell type enhanced, 200991663.9 Intensity)
- CNDP2: (cell type enhanced, 1480626128.1 Intensity)
- PGPEP1 (pyroglutamyl-peptidase I): (cell type enhanced, 10119906.2 Intensity)
- AMACR: (cell type enriched, 68369367.4 Intensity)
- CROT: (cell type enhanced, 2174264.5 Intensity)
- ACSM3: (group enriched, 44301654.3 Intensity)
- CLIC4: (cell type enhanced, 296573444.1 Intensity)
- ZFHX4 (zinc finger homeobox 4): (group enriched, 16643.1 Intensity)
- VIL1 (villin 1): (cell type enriched, 327719050.4 Intensity)
- SLC26A11: (group enriched, 14216.1 Intensity)
- SUCNR1: (group enriched, 153019.1 Intensity)
- SLC67A1: (cell type enhanced, 16137519.2 Intensity)
- SLC2A5: (group enriched, 12858076.9 Intensity)
- RAB11FIP5: (cell type enhanced, 14148183.5 Intensity)
- SOWAHB: (group enriched, 38060.0 Intensity)
- MISP: (group enriched, 6225893.6 Intensity)
- ACE: (cell type enhanced, 140672447.2 Intensity)
- MYO6: (cell type enhanced, 175013072.0 Intensity)
- PRL: (group enriched, 6417.9 Intensity)
- DVL3: (cell type enhanced, 305845.8 Intensity)
- C1QTNF2: (cell type enriched, 10595.9 Intensity)
- GLB1L: (group enriched, 156007.2 Intensity)
- NR1I3: (group enriched, 642680.5 Intensity)
- INVS: (group enriched, 105301.0 Intensity)
- SLC13A3: (group enriched, 34216210.1 Intensity)
- GPT: (group enriched, 51832416.5 Intensity)
- ARSF: (cell type enriched, 2751209.1 Intensity)
- ALKBH7: (cell type enhanced, 5330339.0 Intensity)
- CACNA1D: (cell type enriched, 7610.1 Intensity)
- NPAT: (cell type enhanced, 2077253.9 Intensity)
- IGLV9-49: (cell type enhanced, 2543111.4 Intensity)
- SLC5A12: (group enriched, 72326963.3 Intensity)
- MIEF1: (cell type enhanced, 30037135.8 Intensity)
- ADCY9: (cell type enhanced, 1695512.6 Intensity)
- PCK2: (group enriched, 2695136619.2 Intensity)
- GALM: (group enriched, 189232987.6 Intensity)
- RAB29: (cell type enriched, 29783907.4 Intensity)
- SLF1: (cell type enriched, 6772385.3 Intensity)
- GUCD1: (group enriched, 1579730.0 Intensity)
- RAB17: (cell type enhanced, 10877572.6 Intensity)
- GCDH: (cell type enhanced, 88274207.4 Intensity)
- ABCB1: (cell type enhanced, 76568885.3 Intensity)
- ACOT4: (cell type enhanced, 4702283.1 Intensity)
- PNKD: (cell type enhanced, 4291181.5 Intensity)
- RHOC: (cell type enhanced, 6228962.1 Intensity)
- SPAG9: (cell type enhanced, 45918589.6 Intensity)
- TBC1D14 (TBC1 domain family member 14): (cell type enriched, 626910.6 Intensity)
- HACL1: (cell type enhanced, 9475205.6 Intensity)
- TBC1D20: (group enriched, 164678.9 Intensity)
- SLC4A4: (cell type enhanced, 187715628.2 Intensity)
- TMEM120A: (group enriched, 332859.5 Intensity)
- CLYBL: (cell type enhanced, 103447203.9 Intensity)
- HNF4A: (group enriched, 777252.4 Intensity)
- IGSF11: (group enriched, 781859.4 Intensity)
- PARP4: (cell type enhanced, 26372497.2 Intensity)
- RBM47: (cell type enhanced, 34481188.1 Intensity)
- ANXA13: (group enriched, 51961646.4 Intensity)
- B3GNT4 (UDP-GlcNAc:betaGal beta-1,3-N-acetylglucosaminyltransferase 4): (group enriched, 12998.1 Intensity)
- HNF4G: (cell type enriched, 37921.2 Intensity)
- RCC1L: (cell type enhanced, 8697247.9 Intensity)
- RIDA: (group enriched, 293574990.2 Intensity)
- MACROD1: (cell type enhanced, 89548029.0 Intensity)
- SDSL: (cell type enhanced, 38119575.2 Intensity)
- CPPED1: (cell type enhanced, 13702818.4 Intensity)
- MTHFD1: (group enriched, 273200201.6 Intensity)
- GCH1: (cell type enhanced, 320631.7 Intensity)
- SLC22A4: (cell type enriched, 2422526.5 Intensity)
- HHIPL1: (cell type enriched, 51389.2 Intensity)
- AKR1E2: (group enriched, 9470608.8 Intensity)
- LIAS: (group enriched, 1941630.9 Intensity)
- SHPK: (group enriched, 17392395.7 Intensity)
- TFB2M: (cell type enhanced, 5611855.2 Intensity)
- WASHC2C: (cell type enhanced, 669676.8 Intensity)
- PDE10A: (cell type enhanced, 186420.3 Intensity)
- PKLR: (group enriched, 228043257.3 Intensity)
- SMPDL3A: (cell type enhanced, 4615541.5 Intensity)
- SLC6A19: (group enriched, 126884390.2 Intensity)
- NQO2: (cell type enhanced, 141652186.2 Intensity)
- ABHD6: (cell type enhanced, 14928327.8 Intensity)
- PNP: (cell type enhanced, 245034420.5 Intensity)
- SNX30: (cell type enhanced, 13613122.2 Intensity)
- DMXL1: (cell type enhanced, 32442523.3 Intensity)
- GADD45GIP1: (group enriched, 426362.2 Intensity)
- ILRUN: (cell type enhanced, 2311367.4 Intensity)
- DCXR: (group enriched, 654846690.5 Intensity)
- PDK2 (pyruvate dehydrogenase kinase 2): (cell type enhanced, 25648504.0 Intensity)
- CALML4: (group enriched, 6164583.6 Intensity)
- THAP8: (cell type enriched, 8462.7 Intensity)
- C10orf53: (group enriched, 872499.1 Intensity)
- FAT1: (cell type enriched, 2504105.2 Intensity)
- ACSM2B: (group enriched, 1517390585.6 Intensity)
- FOLH1: (cell type enhanced, 7499972.9 Intensity)
- CYP24A1: (cell type enriched, 1903221.8 Intensity)
- ARHGEF15: (group enriched, 544178.4 Intensity)
- GALK1: (group enriched, 114011557.8 Intensity)
- GLYAT (glycine-N-acyltransferase): (cell type enhanced, 899523734.0 Intensity)
- SLC6A20: (cell type enriched, 226983.3 Intensity)
- SH3BP5: (group enriched, 1494476.3 Intensity)
- MAP7: (cell type enhanced, 6489168.2 Intensity)
- GALK2: (cell type enhanced, 7765348.9 Intensity)
- SLC39A13: (group enriched, 6850.1 Intensity)
- GRTP1: (cell type enhanced, 586573.4 Intensity)
- TPRN (taperin): (cell type enriched, 5187297.1 Intensity)
- PCSK9: (group enriched, 15822.7 Intensity)
- SLC30A2: (cell type enriched, 79997.8 Intensity)
- LEP: (group enriched, 14212.9 Intensity)
- FAAH: (cell type enhanced, 27723883.6 Intensity)
- FCRLB: (cell type enriched, 20097.5 Intensity)
- EIF4EBP2: (group enriched, 196555.3 Intensity)
- YBEY: (group enriched, 137902.0 Intensity)
- PEX13: (group enriched, 61873.8 Intensity)
- AIFM1: (cell type enhanced, 844925196.2 Intensity)
- HACL2: (cell type enhanced, 23475931.5 Intensity)
- UNC93A: (group enriched, 47110.3 Intensity)
- MRPL57: (group enriched, 602470.8 Intensity)
- ACE2: (cell type enriched, 46530657.6 Intensity)
- ASPA: (cell type enhanced, 24121577.0 Intensity)
- PRELID1: (group enriched, 2335245.5 Intensity)
- SLC5A11: (cell type enriched, 322863.1 Intensity)
- ALAD: (cell type enhanced, 182162416.5 Intensity)
- SLC22A2: (group enriched, 33243304.9 Intensity)
- TPCN1 (two pore segment channel 1): (cell type enhanced, 5333634.4 Intensity)
- PLA2G15: (cell type enhanced, 574433.8 Intensity)
- TTC38: (group enriched, 72557918.6 Intensity)
- CPNE6: (group enriched, 12516347.1 Intensity)
- ACOT13: (cell type enhanced, 81409388.0 Intensity)
- ACSM4: (cell type enhanced, 5321771.9 Intensity)
- STRIP2: (group enriched, 494816.8 Intensity)
- GLB1L2 (galactosidase beta 1 like 2): (group enriched, 789067.8 Intensity)
- KCNT2: (cell type enriched, 16741.0 Intensity)
- ARSL (arylsulfatase L): (group enriched, 12557217.5 Intensity)
- GPD1: (group enriched, 548759496.1 Intensity)
- SMIM24: (group enriched, 26985543.6 Intensity)
- ZNF157: (group enriched, 98417.9 Intensity)
- PAH: (group enriched, 262260520.8 Intensity)
- TMPRSS11A: (cell type enriched, 20065.4 Intensity)
- DDC: (group enriched, 563507020.6 Intensity)
- AFMID: (cell type enhanced, 188519877.2 Intensity)
- MTARC2 (mitochondrial amidoxime reducing component 2): (cell type enhanced, 309897469.2 Intensity)
- TFE3: (group enriched, 77715.4 Intensity)
- NHLRC3: (cell type enhanced, 5086009.8 Intensity)
- TEX30: (group enriched, 248385.9 Intensity)
- MTMR4: (group enriched, 5149.8 Intensity)
- SLC5A8: (cell type enriched, 533158.2 Intensity)
- KIAA1191: (cell type enhanced, 664545.1 Intensity)
- TMT1A: (cell type enhanced, 71578030.4 Intensity)
- SLC13A2: (cell type enriched, 4903088.9 Intensity)
- GSTA3: (group enriched, 2809995.4 Intensity)
- PIM2: (cell type enriched, 15912.8 Intensity)
- SLC23A3: (cell type enriched, 1191501.6 Intensity)
- MUC13: (group enriched, 15538932.4 Intensity)
- APOA5: (group enriched, 288311.4 Intensity)
- PC: (group enriched, 994076096.3 Intensity)
- SETD3: (cell type enhanced, 23649417.8 Intensity)
- DHODH: (cell type enhanced, 20128997.9 Intensity)
- MPV17L: (cell type enriched, 14467.5 Intensity)
- PDZK1: (group enriched, 436705063.9 Intensity)
- EPS8L2 (EPS8 signaling adaptor L2): (cell type enhanced, 73470826.3 Intensity)
- PYROXD1: (cell type enhanced, 269300.0 Intensity)
- TMEM176B: (cell type enhanced, 178113.6 Intensity)
- PHYH: (group enriched, 14983198.0 Intensity)
- USP2: (cell type enhanced, 1368695.9 Intensity)
- G6PC1: (group enriched, 423879.2 Intensity)
- OSGEPL1: (cell type enhanced, 1137418.5 Intensity)
- PHYKPL: (group enriched, 9200648.2 Intensity)
- EMC9 (ER membrane protein complex subunit 9): (cell type enhanced, 562691.2 Intensity)
- ASPG: (group enriched, 11820380.9 Intensity)
- DCPH1: (cell type enhanced, 13782649.9 Intensity)
- ABHD8: (cell type enriched, 491551.1 Intensity)
- GJB1: (group enriched, 1096139.7 Intensity)
- EPHA7 (EPH receptor A7): (group enriched, 633774.3 Intensity)
- FMO4: (cell type enhanced, 32440600.0 Intensity)
- CHCHD4 (coiled-coil-helix-coiled-coil-helix domain containing 4): (cell type enhanced, 1945633.0 Intensity)
- TAFAZZIN: (cell type enhanced, 130720.3 Intensity)
- TSR2: (cell type enhanced, 297699.5 Intensity)
- CMBL: (group enriched, 712021387.5 Intensity)
- AP4E1: (cell type enhanced, 341424.7 Intensity)
- ALDH3A2: (cell type enhanced, 150993221.5 Intensity)
- ALDH6A1: (cell type enhanced, 3092894915.3 Intensity)
- MIOX (myo-inositol oxygenase): (group enriched, 59307805.7 Intensity)
- THBS4: (group enriched, 12243621.8 Intensity)
- SDHAF3: (cell type enriched, 2984703.1 Intensity)
- SLC25A48: (cell type enriched, 746326.0 Intensity)
- CLDN2: (cell type enriched, 2821653.6 Intensity)
- IMPG2: (cell type enriched, 56224.6 Intensity)
- UGT2B7 (UDP glucuronosyltransferase family 2 member B7): (group enriched, 363184557.7 Intensity)
- ST3GAL6: (group enriched, 572102.1 Intensity)
- ZNF671: (cell type enriched, 151439.7 Intensity)
- ZFAND6: (cell type enriched, 10389.0 Intensity)
- ATRIP: (group enriched, 830202.0 Intensity)
- AKR1D1: (group enriched, 51184949.9 Intensity)
- RNF13: (cell type enhanced, 51109.3 Intensity)
- GKN1: (group enriched, 26701.8 Intensity)
- APOF: (group enriched, 98053.6 Intensity)
- CUBN: (group enriched, 589995363.9 Intensity)
- GNPDA1: (cell type enhanced, 99083825.0 Intensity)
- PTER (phosphotriesterase related): (cell type enhanced, 78622707.5 Intensity)
- SLC25A36: (cell type enhanced, 2886806.6 Intensity)
- SLC2A9: (group enriched, 5557389.4 Intensity)
- ABCD4: (cell type enhanced, 1793086.2 Intensity)
- PEX11G: (group enriched, 4960869.8 Intensity)
- SLC25A42: (cell type enhanced, 10105462.9 Intensity)
- AS3MT (arsenite methyltransferase): (cell type enhanced, 1667515.4 Intensity)
- AMDHD2: (cell type enhanced, 12574663.5 Intensity)
